microRNA set: GO0005641 nuclear envelope lumen
Species: Mus musculus
Database: miEAA, miRWalk GO mature

microRNAs (6):
- mmu-miR-136-5p
- mmu-miR-15a-5p
- mmu-miR-34b-5p
- mmu-miR-362-5p
- mmu-miR-541-5p
- mmu-miR-9-5p
